Organism: Homo sapiens
Source: ChEA3 tissue library, other lower GI
Content: genes co-expressed with the factor in samples of this tissue

Co-expressed genes (300):
PACS2 SPPL2B CAPN1 AP2A2 CLUH HDAC10 MED25 PPP1R37 SLC38A10 ARHGDIA MED16 CYTH2 EMC10 TLE5 ZNF768 TMEM259 PNPLA2 KMT2B HGS YPEL3 CSNK1D SH3GLB2 SLC25A39 D2HGDH RHOT2
BCAM SLC4A2 SYMPK SCAMP4 BICDL2 CDK10 MROH1 GGA1 LLGL2 REXO1 ZNF213 ABHD11 TSC2 VPS37B SH2B1 BAIAP3 ATXN7L3 MKNK2 CORO1B EPN1 SGSM3 BAG6 FASTK HSF1 FAM234A
PLXNA3 EIF3C VAMP2 RTKN PITPNM1 GNB2 WDR45B DMWD EVPL THOP1 FKBP8 FBXW4 RAB11B P4HTM RABL6 HOOK2 SCAMP2 GOLGA2 FBXW5 CTDSP1 BSG LAMA5 MYO1C AP1B1 RBM10
PFKL IDH2 NUDT14 ZBTB42 STXBP2 RALY AP3D1 HDAC11 SRRT EDC4 CLASRP UBTF PELP1 SLC75A1 PRKCSH SMARCC2 CLCN7 SGSM2 MBD6 NR2F6 PAK4 CFAP410 PNPLA6 CIRBP CLDN3
IL17RC MED15 POLD1 YJU2B RAB1B CDC37 CTB-50L17.10 ATG4B CROCC UPF1 CHKB MVD SUPT5H DCAF15 ZMIZ2 IRF3 STRN4 PTOV1 TMC4 FAM110A CDC34 IGSF8 UNC45A MT-ND1 TRIM56
PRKD2 INTS11 RFNG ANXA11 RAB11FIP3 IQCE WDR13 ARFGAP1 GPR108 SSH3 BTBD2 TCIRG1 CRIP2 ARRDC1 TMEM63A VPS51 ANAPC2 MPST MED22 KLHDC4 ZNF500 RNF40 BRF1 SHARPIN EHMT2
RNF10 MAP2K2 FAM50A LONP1 PRR22 HID1 TNFRSF25 TRIM41 GIGYF1 SPIRE2 CCDC92 ATP13A2 COQ4 CLK3 RNF126 CD151 PXN FURIN DGCR2 ARFGAP2 PLXNB2 PPP2R1A ARAF PCBP1 CAMTA2
SELENOO EXD3 MTA1 ABCD4 GSK3A SCX ARSD SF3B2 RERE SAFB OGFR TAFAZZIN HNRNPUL1 CR392000.1 SCRIB ZNF598 MGLL NOP53 DUS1L PLEKHM2 SEMA3F TMEM184A INO80E PLA2G6 SMPD2
CST3 WDR90 SYNGR2 FLYWCH1 DYNC2I2 LSR SLC25A1 SERINC2 MAP3K11 TUBB4B SMARCA4 FZR1 CENPB DENND6B ARF1 SLC35A4 CDK16 CNKSR1 PLXNB1 DNM2 SCAF1 FBRS DDX54 GPAA1 CIMAP1B
FHIP2B EME2 INTS1 MAF1 RUSC1 MARK2 TNK2 GIPC1 EIF1 PPP6R2 LTBR CLPTM1L TAF1C CAPN15 MOB2 LYPLA2 E4F1 PAXX TTLL10 CDK2AP2 CARM1 PILRB TUBGCP6 PICK1 RPS6KB2
TRPM4 NEIL1 USP36 ZBTB48 ARSA MMP24OS TRIP10 AKAP8L RANBP3 TMEM129 MCRIP2 CC2D1A UNC93B1 ZC3H18 CPTP RNPEPL1 GET4 GRN AJM1 PPP6R1 UCP2 NHERF2 MAPK15 BRD4 SIGIRR
GMPPB SYVN1 AP1G2 NOXA1 COASY TMUB1 NUP62 GNAS CTNNBIP1 CUEDC1 PRPF6 PTPN18 PRSS8 RBCK1 ATP6V0C ING5 ANKRD11 PHKG2 TREX1 ARMC5 GTF3C5 PKP3 NUCB1 MCRS1 C1orf159

Transcription factor: ZNF444 (zinc finger protein 444)
